# ZNF432 (zinc finger protein 432)

Organism: Homo sapiens
Source: ChEA3 tissue library, innate immunity
Content: genes co-expressed with the factor in samples of this tissue

Co-expressed genes (300):
TNRC6A RSRC2 TNRC6C KANSL1 LMTK2 OTUD3 PTBP2 ANKRD11 SFPQ YTHDC1 SLTM PPIL4 SLC6A15 ATXN2 ARMH4 BPTF PUM1 APPBP2 ZRANB1 HNRNPH3 IQUB FUBP1 MATCAP2 SREK1 RBM24
ARID4B ARHGAP12 PSMC3IP FUBP3 ZNG1F ALS2 EPHA4 ZDBF2 ATF7IP KMT2A KAT6A SLMAP ESF1 CHD2 UBXN7 FXR1 TRA2A ZMYM2 RSF1 ZNF300 CFAP43 HNRNPH1 SCAF8 EIF4A2 DYRK1A
HSPA4L WDR19 RNMT ZNF644 UBFD1 FAM168B KIDINS220 UBE3A IFT172 CCDC181 AGO3 METAP2 JMY DNAH10 NKAPD1 PNN SCN8A PCDHA12 ADGRV1 TET1 CDR1 SH3BGRL2 EIF3A NF1 DHX36
TNKS KCNT2 SRSF10 SETD5 RABGAP1 GATAD2B KDM5B MEX3C PPIG RAB22A PCDHA11 AASS LRRC37B CC2D2A PREPL SLC8A2 ZNF322 CTC-487M23.8 ZNF292 CSPP1 MAGI2 BOD1L1 WDR47 IRS1 PRPF38A
BMS1P10 NUCLEOLIN SMC3 MKRN3 MSX2 PPP1R3F SRSF4 RPRD1A MAL2 TVP23C-CDRT4 IRS2 ELAVL3 MEX3B TCEAL7 PCDHAC1 DDX6 KMT5B AKAP9 TRPC1 ZNF264 CANX MTX3 KIAA0753 CUL3 ZNF507
GJC1 SALL3 ZC3H13 USP31 HSPA12A SAMD8 FAM184A YES1 YLPM1 PHIP MLF1 FBXW7 SEC63 LRP6 CFAP91 PCDH17 FBXO3 HAUS6 CFAP210 KAT6B SRRM1 CADM2 AC019097.7 GOLGB1 ZNF529
DNAJC24 TSC22D2 AXIN2 SOCS7 NSD3 DMPK ATRX OGA MATR3 MIB1 MINDY2 RP11-231C14.4 RFC1 UBE2O RAI2 CDKL2 ZNF711 DSCAM CDC42BPA LUC7L2 JAM3 ZIM2 LRCH2 NPIPB3 CEP162
TP53BP1 MAPK8IP2 GREB1L FRMD3 CHD7 RSPH4A TARDBP ZMYM4 GOLGA4 ODAD4 ELOVL4 PRKCI HNRNPA3P6 IRX5 MAP7D2 EN2 RBM33 BDP1 KCTD8 ERC1 ZNF677 ANKRD12 ZNF558 PARD3 TSPYL4
LSM14A CLASP1 USP47 LIPG GUCY1A2 TRIM24 PRKAA2 ZKSCAN1 DNAJC6 ASH1L WDR17 TCEAL5 SMG6 FSTL5 PCDHA4 YAP1 UBN2 SYT16 ATG14 HACE1 RGPD2 PAK6 TM2D1 TACR3 EFNA2
NUMBL KRTAP5-2 TINCR EXOSC6 TOX3 RRN3 TMEM170A TCERG1 LCA5 FBXO11 NPTX2 ILDR2 IFT54 FER SPART ZNF470 SERINC1 FAT4 ZNRF3 LUC7L3 GNL1 GPRASP3 TTLL7 PREX2 SLC12A2
ZNF441 APC HIPK2 POGZ ING1 DTNA SEC61A2 IFT57 DNALI1 TDRP ZNF326 HRK EPHA5 MYO5B AP3B2 DENND5B TERF2IP ZNF714 UNCX AFF4 EPM2AIP1 RIMS1 LRRC37BP1 PPFIA3 ARHGAP39
MAP3K9 FAXC GKAP1 RUFY3 SENP2 OBI1 DYNC2H1 GOLGA3 PIEZO2 ERC2 RPGR USP9Y ZFHX4 TMEM200C DOK5 PM20D2 CEP97 BEX2 RFX3 SETBP1 PPP4R3A ZNF678 CH17-5A7.1 PLK2 TRPC4
